Organism: Danio rerio
Source: Gene Ontology annotations
Aspect: biological process
Evidence codes: ISS sequence or structural similarity

Genes annotated directly (1):
- sirt2 (sirtuin 2 (silent mating type information regulation 2, homolog) 2 (S. cerevisiae)): involved in, ISS

GO term: cellular response to caloric restriction
Any process that results in a change in state or activity of a cell or an organism (in terms of movement, secretion, enzyme production, gene expression, etc.) as a result of a of caloric restriction, insufficient food energy intake.
Identifier: GO:0061433
Parent terms: is a cellular response to stress; is a response to caloric restriction
